# autoimmune thyroiditis

Organism: Rattus norvegicus
Source: Alliance of Genome Resources disease annotations
Evidence codes: IDA direct assay; IEA electronic annotation; IEP expression pattern; IMP mutant phenotype

An autoimmune disease of endocrine system that involves inflammation located in thyroid gland caused by the immune system reacting against its own tissues.

Associated genes (32):
- RT1-Da (RT1 class II, locus Da): implicated via orthology, IEA based on HLA-DRA (Hsa)
- Bank1 (B-cell scaffold protein with ankyrin repeats 1): implicated via orthology, IEA based on BANK1 (Hsa)
- Lrp2 (LDL receptor related protein 2): implicated via orthology, IEA based on LRP2 (Hsa)
- Gata3 (GATA binding protein 3): marker, IEP PMID:26523790
- RT1-Bb (RT1 class II, locus Bb): implicated via orthology, IEA based on HLA-DQB1 (Hsa)
- RT1-Ba (RT1 class II, locus Ba): implicated via orthology, IEA based on HLA-DQA1 (Hsa)
- Il4 (interleukin 4): implicated, IMP PMID:9892610
- RT1-Db2 (RT1 class II, locus Db2): implicated via orthology, IEA based on HLA-DRB1 (Hsa)
- Zfat (zinc finger and AT hook domain containing): implicated via orthology, IEA based on ZFAT (Hsa)
- Cd40lg (CD40 ligand): marker via orthology, IEA based on CD40LG (Hsa)
- Esr2 (estrogen receptor 2): implicated via orthology, IEA based on ESR2 (Hsa)
- Il6 (interleukin 6): implicated via orthology, IEA based on IL6 (Hsa)
- Tg (thyroglobulin): implicated, IDA PMID:3052944 | implicated via orthology, IEA based on TG (Hsa)
- Fas (Fas cell surface death receptor): marker via orthology, IEA based on FAS (Hsa)
- Psmb9 (proteasome 20S subunit beta 9): implicated via orthology, IEA based on PSMB9 (Hsa)
- Tlr3 (toll-like receptor 3): marker via orthology, IEA based on TLR3 (Hsa)
- RT1-Db1 (RT1 class II, locus Db1): implicated via orthology, IEA based on HLA-DRB1 (Hsa)
- RT1-B (RT1 class II, locus B): implicated via orthology, IEA based on HLA-DQB1 (Hsa)
- Mbl2 (mannose binding lectin 2): implicated via orthology, IEA based on MBL2 (Hsa)
- Ctla4 (cytotoxic T-lymphocyte-associated protein 4): implicated via orthology, IEA based on CTLA4 (Hsa)
- Gjb2 (gap junction protein, beta 2): marker, IEP PMID:8770903
- Cd40 (CD40 molecule): marker via orthology, IEA based on CD40 (Hsa)
- Tbx21 (T-box transcription factor 21): marker, IEP PMID:26523790
- Hspd1l1 (heat shock protein family D (Hsp60) member 1 like 1): marker via orthology, IEA based on HSPD1 (Hsa)
- Gja1 (gap junction protein, alpha 1): marker, IEP PMID:8770903
- Icam1 (intercellular adhesion molecule 1): marker via orthology, IEA based on ICAM1 (Hsa)
- Tshr (thyroid stimulating hormone receptor): implicated via orthology, IEA based on TSHR (Hsa)
- Cat (catalase): marker via orthology, IEA based on CAT (Hsa)
- Ptpn22 (protein tyrosine phosphatase, non-receptor type 22): implicated via orthology, IEA based on PTPN22 (Hsa)
- Hspd1 (heat shock protein family D (Hsp60) member 1): marker via orthology, IEA based on HSPD1 (Hsa)
- Gjb1 (gap junction protein, beta 1): marker, IEP PMID:8770903
- Ifng (interferon gamma): implicated via orthology, IEA based on IFNG (Hsa) | marker, IEP PMID:10560963

Identifier: DOID:7188
Synonyms: lymphocytic thyroiditis; lymphomatous thyroiditis
Parent terms: is a autoimmune disease of endocrine system; is a thyroiditis
